# ATPase complex

Organism: Canis lupus familiaris
Source: Gene Ontology annotations
Aspect: cellular component
Evidence codes: IBA biological aspect of ancestor; IEA electronic annotation

A protein complex which is capable of ATPase activity.

Genes annotated directly (3):
- LOC119865231 (UBX domain-containing protein 2A): part of, IBA
- NSFL1C (NSFL1 cofactor): part of, IBA
- UBXN2B (UBX domain protein 2B): part of, IBA; IEA

Genes annotated directly: part of, IEA (12):
AFG2B, AIRIM, AMFR, BPTF, CINP, FAF1, MYOD1, PEX1, PEX6, PLAA, RBBP4, VCP

Further genes annotated to more specific terms (114):
- RNASEK (ribonuclease K)
- ATP6V1E1 (ATPase H+ transporting V1 subunit E1)
- ATP6V1H (ATPase H+ transporting V1 subunit H)
- ZNHIT1 (zinc finger HIT-type containing 1)
- ACTR8 (actin related protein 8)
- SMARCD2 (SWI/SNF related, matrix associated, actin dependent regulator of chromatin, subfamily d, member 2)
- MTA2 (metastasis associated 1 family member 2)
- A0A8I3PBP9
- MYBBP1A (MYB binding protein 1a)
- ATP6AP1L (ATPase H+ transporting accessory protein 1 like)
- ATP6V0A4 (ATPase H+ transporting V0 subunit a4)
- CFDP1 (craniofacial development protein 1)
- CECR2 (CECR2 histone acetyl-lysine reader)
- BCL7A (BAF chromatin remodeling complex subunit BCL7A)
- A0A8I3PQD1
- POLE3 (DNA polymerase epsilon 3, accessory subunit)
- ACTL6B (actin like 6B)
- ATP6AP1 (ATPase H+ transporting accessory protein 1)
- CHD5 (chromodomain helicase DNA binding protein 5)
- GATAD2B (GATA zinc finger domain containing 2B)
- A0A8I3PF02
- A0A8I3N6N7
- DPF2 (double PHD fingers 2)
- A0A8I3Q811
- NFRKB (nuclear factor related to kappaB binding protein)
- ATP6AP2 (ATPase H+ transporting accessory protein 2)
- ATP6V1B1 (ATPase H+ transporting V1 subunit B1)
- RUVBL1 (RuvB like AAA ATPase 1)
- SMARCA1 (SWI/SNF related, matrix associated, actin dependent regulator of chromatin, subfamily a, member 1)
- A0A8I3NAN5
- ATP6V0B (ATPase H+ transporting V0 subunit b)
- ATP6V1G1 (ATPase H+ transporting V1 subunit G1)
- BCL7C (BAF chromatin remodeling complex subunit BCL7C)
- TCIRG1 (T cell immune regulator 1, ATPase H+ transporting V0 subunit a3)
- SMARCC2 (SWI/SNF related, matrix associated, actin dependent regulator of chromatin subfamily c member 2)
- VMA12 (vacuolar ATPase assembly factor VMA12)
- CHD3 (chromodomain helicase DNA binding protein 3)
- ACTL6A (actin like 6A)
- CHD4 (chromodomain helicase DNA binding protein 4)
- LOC100688177 (protein DEK-like)
- BAZ1A (bromodomain adjacent to zinc finger domain 1A)
- LOC102152234 (V-type proton ATPase subunit e 1-like)
- UCHL5 (ubiquitin C-terminal hydrolase L5)
- ACTR5 (actin related protein 5)
- BACC1 (BPTF associated chromatin complex component 1)
- BCL11A (BCL11 transcription factor A)
- RUVBL2 (RuvB like AAA ATPase 2)
- INO80B (INO80 complex subunit B)
- VMA22 (vacuolar ATPase assembly factor VMA22)
- DYNLT2 (dynein light chain Tctex-type 2)
- BRD8 (bromodomain containing 8)
- ATP6V1F (ATPase H+ transporting V1 subunit F)
- INO80C (INO80 complex subunit C)
- SS18 (SS18 subunit of BAF chromatin remodeling complex)
- DDX21 (DExD-box helicase 21)
- BAZ1B (bromodomain adjacent to zinc finger domain 1B)
- DPF1 (double PHD fingers 1)
- ATP6V1G3 (ATPase H+ transporting V1 subunit G3)
- ATP6V0A2 (ATPase H+ transporting V0 subunit a2)
- ATP6V1G2 (ATPase H+ transporting V1 subunit G2)
- INO80 (INO80 complex ATPase subunit)
- ACTR6 (actin related protein 6)
- SMARCD1 (SWI/SNF related, matrix associated, actin dependent regulator of chromatin, subfamily d, member 1)
- BICRAL (BICRA like chromatin remodeling complex associated protein)
- CDK2AP1 (cyclin dependent kinase 2 associated protein 1)
- SS18L1 (SS18L1 subunit of BAF chromatin remodeling complex)
- PBRM1 (polybromo 1)
- ATP6V0E1 (ATPase H+ transporting V0 subunit e1)
- A0A8I3Q2M8
- HDAC2 (histone deacetylase 2)
- A0A8I3Q0G1
- ATP6V1C2 (ATPase H+ transporting V1 subunit C2)
- TFPT (TCF3 fusion partner)
- LUZP1 (leucine zipper protein 1)
- ATP6V1A (ATPase H+ transporting V1 subunit A)
- SMARCD3 (SWI/SNF related, matrix associated, actin dependent regulator of chromatin, subfamily d, member 3)
- SF3B1 (splicing factor 3b subunit 1)
- ING3 (inhibitor of growth family member 3)
- INO80D (INO80 complex subunit D)
- VPS72 (vacuolar protein sorting 72 homolog)
- ATP6V1D (ATPase H+ transporting V1 subunit D)
- SMARCC1 (SWI/SNF related, matrix associated, actin dependent regulator of chromatin subfamily c member 1)
- SRCAP (Snf2 related CREBBP activator protein)
- ATP6V1B2 (ATPase H+ transporting V1 subunit B2)
- HDAC1 (histone deacetylase 1)
- BICRA (BRD4 interacting chromatin remodeling complex associated protein)
- ARID1A (AT-rich interaction domain 1A)
- ATP6V0A1 (ATPase H+ transporting V0 subunit a1)
- BCL11B (BCL11 transcription factor B)
- ARID1B (AT-rich interaction domain 1B)
- A0A8I3PSX8
- ATP6V0C (ATPase H+ transporting V0 subunit c)
- BRD9 (bromodomain containing 9)
- ATP6V0D1 (ATPase H+ transporting V0 subunit d1)
- MBD3 (methyl-CpG binding domain protein 3)
- SMARCE1 (SWI/SNF related, matrix associated, actin dependent regulator of chromatin, subfamily e, member 1)
- EP400 (E1A binding protein p400)
- INO80E (INO80 complex subunit E)
- SMARCB1 (SWI/SNF related, matrix associated, actin dependent regulator of chromatin, subfamily b, member 1)
- A0A8I3Q9V1
- ATP6V1E2 (ATPase H+ transporting V1 subunit E2)
- DPF3 (double PHD fingers 3)
- MTA1 (metastasis associated 1)
- CHRAC1 (chromatin accessibility complex subunit 1)
- DEK (DEK proto-oncogene)
- SUZ12 (SUZ12 polycomb repressive complex 2 subunit)
- MCRS1 (microspherule protein 1)
- SMARCA5 (SWI/SNF related, matrix associated, actin dependent regulator of chromatin, subfamily a, member 5)
- ATP6V1C1 (ATPase H+ transporting V1 subunit C1)
- DMAP1 (DNA methyltransferase 1 associated protein 1)
- ATP6V0D2 (ATPase H+ transporting V0 subunit d2)
- YY1 (YY1 transcription factor)
- GATAD2A (GATA zinc finger domain containing 2A)
- A0A8I3PQF5

Identifier: GO:1904949
Parent terms: is a catalytic complex
Child terms with annotated genes: proton-transporting V-type ATPase complex (34); SWI/SNF superfamily-type complex (82)
